Organism: Gallus gallus
Source: miRDB v6.0
Method: targets predicted by MirTarget, scored from 50 to 100; a score above 80 is most likely real

Predicted targets, score 80 to 90 (93):
- ADAM8 (ADAM metallopeptidase domain 8)
- ADGRD1 (adhesion G protein-coupled receptor D1)
- AP1S2 (adaptor related protein complex 1 sigma 2 subunit)
- AQP9 (aquaporin 9)
- BAG4 (BAG cochaperone 4)
- BRWD3 (bromodomain and WD repeat domain containing 3)
- C5orf24 (C5orf24 homolog)
- CADPS (calcium dependent secretion activator)
- CAPS2 (calcyphosine 2)
- CCSER1 (coiled-coil serine rich protein 1)
- CHD9 (chromodomain helicase DNA binding protein 9)
- CMTM7 (CKLF like MARVEL transmembrane domain containing 7)
- CUZD1 (CUB and zona pellucida like domains 1)
- DENND3 (DENN domain containing 3)
- DST (dystonin)
- DUSP4 (dual specificity phosphatase 4)
- ETF1 (eukaryotic translation termination factor 1)
- FAM43A (family with sequence similarity 43 member A)
- FGF14 (fibroblast growth factor 14)
- FOLH1 (folate hydrolase 1)
- FOXP2 (forkhead box P2)
- GBE1 (1,4-alpha-glucan branching enzyme 1)
- GDPD5 (glycerophosphodiester phosphodiesterase domain containing 5)
- GEMIN8 (gem nuclear organelle associated protein 8)
- GLT1D1 (glycosyltransferase 1 domain containing 1)
- HAO2 (hydroxyacid oxidase 2)
- HECA (hdc homolog, cell cycle regulator)
- HERC2 (HECT and RLD domain containing E3 ubiquitin protein ligase 2)
- HGSNAT (heparan-alpha-glucosaminide N-acetyltransferase)
- HIVEP2 (HIVEP zinc finger 2)
- ICA1 (islet cell autoantigen 1)
- IPCEF1 (interaction protein for cytohesin exchange factors 1)
- KAT7 (lysine acetyltransferase 7)
- KHDRBS3 (KH RNA binding domain containing, signal transduction associated 3)
- KIF13A (kinesin family member 13A)
- LOC112529929 (keratin, type II cytoskeletal 4-like)
- LPO (lactoperoxidase)
- LRBA (LPS responsive beige-like anchor protein)
- MANEA (mannosidase endo-alpha)
- MAP4 (microtubule associated protein 4)
- MAPRE1 (microtubule associated protein RP/EB family member 1)
- MARVELD1 (MARVEL domain containing 1)
- MEGF10 (multiple EGF like domains 10)
- MEIS1 (Meis homeobox 1)
- MIB1 (mindbomb E3 ubiquitin protein ligase 1)
- MORC1 (MORC family CW-type zinc finger 1)
- MPZL1 (myelin protein zero like 1)
- MTRF1L (mitochondrial translational release factor 1 like)
- MYCN (v-myc avian myelocytomatosis viral oncogene neuroblastoma derived homolog)
- NAP1L4 (nucleosome assembly protein 1 like 4)
- NEXMIF (neurite extension and migration factor)
- NFAT5 (nuclear factor of activated T-cells 5)
- NRIP1 (nuclear receptor interacting protein 1)
- NUAK1 (NUAK family kinase 1)
- OTUD1 (OTU deubiquitinase 1)
- PAK6 (p21 (RAC1) activated kinase 6)
- PBX3 (PBX homeobox 3)
- PER2 (period circadian clock 2)
- PLAA (phospholipase A2 activating protein)
- POLDIP2 (DNA polymerase delta interacting protein 2)
- POU2F1 (POU class 2 homeobox 1)
- QNG1 (Q-nucleotide N-glycosylase 1)
- RAB21 (RAB21, member RAS oncogene family)
- RAI14 (retinoic acid induced 14)
- RALBP1 (ralA binding protein 1)
- RAPGEF6 (Rap guanine nucleotide exchange factor 6)
- RNF130 (ring finger protein 130)
- RNF220 (ring finger protein 220)
- RNF5 (ring finger protein 5)
- SAP30BP (SAP30 binding protein)
- SEMA6D (semaphorin 6D)
- SGO1 (shugoshin 1)
- SH2D1A (SH2 domain containing 1A)
- SLCO4A1 (solute carrier organic anion transporter family member 4A1)
- SRGAP1 (SLIT-ROBO Rho GTPase activating protein 1)
- STRIP2 (striatin interacting protein 2)
- TFDP1 (transcription factor Dp-1)
- TLR16 (toll like receptor 16)
- TM4SF1 (transmembrane 4 L six family member 1)
- TMED7 (transmembrane p24 trafficking protein 7)
- TMEM154 (transmembrane protein 154)
- TRIP12 (thyroid hormone receptor interactor 12)
- TSGA10 (testis specific 10)
- U2SURP (U2 snRNP associated SURP domain containing)
- UBE2J2 (ubiquitin conjugating enzyme E2 J2)
- WDR70 (WD repeat domain 70)
- WWC3 (WWC family member 3)
- XKR6 (XK related 6)
- YTHDF2 (YTH domain family, member 2)
- ZBTB10 (zinc finger and BTB domain containing 10)
- ZC3H6 (zinc finger CCCH-type containing 6)
- ZNF518A (zinc finger protein 518A)
- ZSWIM6 (zinc finger SWIM-type containing 6)

Predicted targets, score 90 to 100 (43):
ABI1, MAP4K3, DENR, RFLNA, CDC42SE2, VCAM1, FEM1C, ARHGAP12, SEPTIN7, ELAVL4, NEUROD1, SRSF7L, LMOD3, MARCHF1, NCAM1, HS2ST1, NR2C2, MSANTD4, ATXN1L, CDC73, ABHD4, TENT5A, UXS1, COPS7B, PLCXD3,
ACTN1, FAM126B, CALR3, CLTC, BDP1, CLEC16A, LCOR, STK11, LDLRAD4, ZZZ3, HACD2, VIP, CHD7, CLCN3, HBP1, USP47, GPLD1, MFAP5

Transcript models since retired from RefSeq, score 80 or more (116):
XM_015276966, XM_004941288, XM_015298033, XM_015276671, XM_015297114, XM_015285297, XM_015283889, XM_015293332, XM_015281900, XM_015281898, XM_004937723, XM_015296408, XM_015285295, XM_015289387, XM_004936503, XM_015276802, XM_015288813, XM_015276670, XM_015290952, XM_015298040, XM_015275327, XM_015286513, XM_015289382, XM_015289385, XM_004941292,
XM_003641358, XM_015276456, XM_015288799, XM_004937722, XM_015299022, XM_015299020, XM_015284946, XM_004941290, XM_015282141, XM_015288805, XM_015298035, XM_015275268, XM_015291947, XM_015290950, XM_015289386, XM_015292825, XM_015286243, XM_015289637, XM_015291943, XM_015282118, XM_015292586, XM_015298038, XM_015290999, XM_015276967, XM_004937725,
XM_015298743, XM_015287612, XM_015292585, XM_015292386, XM_015283234, XM_015285434, XM_015289465, XM_015297961, XM_015282329, XM_015298043, XM_015283692, XM_015276805, XM_015288854, XM_015291944, XM_004937731, XM_015282121, XM_015285293, XM_015302302, XM_004938101, XM_015283887, XM_015291942, XM_015292379, XM_015276045, XM_422021, XM_015287610,
XM_015276808, XM_015292588, XM_015298034, XM_015276970, XM_015291945, XM_015291937, XM_015285296, XM_015298411, XM_015289467, XM_015291940, XM_015286277, XM_015276672, XM_015278894, XM_015288794, XM_015299021, XM_015290948, XM_015283106, XM_015282122, XM_015286592, XM_015294390, XM_015286512, XM_015291941, XM_015276807, XM_015289468, XM_015292700,
XM_015289381, XM_001233980, XM_015298037, XM_015298735, XM_015299023, XM_015287611, XM_015286278, XM_015292584, XM_015286755, XM_015276804, XM_015289383, XM_015298036, XM_015288597, XM_015298041, XM_004943587, XM_015282686

microRNA: gga-miR-7476-3p
